cholesteatoma
Xenopus laevis, Alliance of Genome Resources disease annotations

A keratosis that is characterized by keratinizing squamous epithelium located in middle ear and/or mastoid, subepithelial connective tissue and by the progressive accumulation of keratin debris with or without surrounding inflammatory reaction.

Identifier: DOID:869
Synonyms: cholesteatomas
Parent terms: is a keratosis
Child terms with annotated genes: cholesteatoma of middle ear (25)
Evidence codes: IEA electronic annotation

Associated genes (17):
- cdkn1a.L (cyclin-dependent kinase inhibitor 1A L homeolog): marker via orthology, IEA based on CDKN1A (Hsa)
- cdkn1a.S (cyclin-dependent kinase inhibitor 1A S homeolog): marker via orthology, IEA based on CDKN1A (Hsa)
- ereg.L (epiregulin L homeolog): marker via orthology, IEA based on EREG (Hsa)
- ereg.S (epiregulin S homeolog): marker via orthology, IEA based on EREG (Hsa)
- hgf.L (hepatocyte growth factor L homeolog): marker via orthology, IEA based on HGF (Hsa)
- hgf.S (hepatocyte growth factor S homeolog): marker via orthology, IEA based on HGF (Hsa)
- il1b.L (interleukin 1 beta L homeolog): marker via orthology, IEA based on IL1B (Hsa)
- il1b.S (interleukin 1 beta S homeolog): marker via orthology, IEA based on IL1B (Hsa)
- mmp2.S (matrix metallopeptidase 2 S homeolog): marker via orthology, IEA based on MMP2 (Hsa)
- mmp9.2.L (matrix metallopeptidase 9 gene 2 L homeolog): marker via orthology, IEA based on MMP9 (Hsa)
- mmp9.2.S (matrix metallopeptidase 9 gene 2 S homeolog): marker via orthology, IEA based on MMP9 (Hsa)
- mmp9.S (matrix metallopeptidase 9 gene 1 S homeolog): marker via orthology, IEA based on MMP9 (Hsa)
- stat4.L (signal transducer and activator of transcription 4 L homeolog): marker via orthology, IEA based on STAT4 (Hsa)
- tlr2.L (toll like receptor 2 L homeolog): marker via orthology, IEA based on TLR2 (Hsa)
- tlr2.S (toll like receptor 2 S homeolog): marker via orthology, IEA based on TLR2 (Hsa)
- vegfa.L (vascular endothelial growth factor A L homeolog): marker via orthology, IEA based on VEGFA (Hsa)
- vegfa.S (vascular endothelial growth factor A S homeolog): marker via orthology, IEA based on VEGFA (Hsa)

Further genes annotated to more specific terms (15):
fgf2.L fgf2.S hif1a.L hif1a.S il1r1.S il6.L il6.S mmp1.L mmp1.S rela.L rela.S tnf.L tnf.S tp53.L tp53.S
